Organism: Mus musculus
Source: TransmiR v3, ChIP-seq

Level 1: binding at a predicted promoter (1):
- mmu-mir-101c

Transcription factor: Ddx1 (DEAD box helicase 1)
